Organism: Rattus norvegicus
Source: Alliance of Genome Resources disease annotations
Evidence codes: IEA electronic annotation

Associated genes (1):
- Rbbp7 (RB binding protein 7, chromatin remodeling factor): implicated via orthology, IEA based on RBBP7 (Hsa)

Disease: X-linked spermatogenic failure 9
A spermatogenic failure that is characterized by male infertility due to nonobstructive azoospermia resulting from maturation arrest that has material basis in hemizygous mutation in the RBBP7 gene on chromosome Xp22.
Identifier: DOID:0061177
Synonyms: SPGFX9
Parent terms: is a X-linked recessive disease; is a spermatogenic failure
